# Familial thrombocytosis

Organism: Homo sapiens
Source: DisGeNET, all sources
Class: Disease or Syndrome

Score 0.3 or more (3):
THPO MPL JAK2

Score below 0.1, mostly text-mined (4):
ABL1, JAK3, TPO, CD177

UMLS: C4303761
